abolished protein localization to mitotic spindle midzone during anaphase
Schizosaccharomyces pombe, PomBase single-locus phenotype annotations

A cell phenotype observed in the vegetative growth phase of the life cycle in which the localization of a protein to the mitotic spindle midzone during anaphase does not occur. The mitotic spindle midzone is the area in the center of the mitotic spindle where the spindle microtubules from opposite poles overlap. Anaphase is the stage of mitosis in which chromosomes separate and migrate towards the poles of the spindle.

Identifier: FYPO:0004412
Synonyms: abolished protein localization to spindle midzone during anaphase during mitotic cell cycle; protein localisation to mitotic spindle midzone abolished during anaphase; protein localization to mitotic spindle midzone abolished during anaphase; protein localization to spindle midzone abolished during anaphase during vegetative growth
Parent terms: is a abolished protein localization to mitotic spindle midzone; is a abolished protein localization to mitotic spindle during mitosis

Genes whose perturbation gives this phenotype (6):
- bir1 (survivin Bir1): bir1-46 (amino_acid_mutation, Not assayed or wild type, cell growth assay) PMID:16199877; bir1-489-841 (partial_amino_acid_deletion, Not assayed or wild type, microscopy) PMID:11554922; cut17-275 (amino_acid_mutation, Not assayed or wild type, microscopy) PMID:11554922; 4 more
- cut1 (separase): cut1(N705) (partial_amino_acid_deletion, Not assayed or wild type, microscopy) PMID:9635190
- rad21 (mitotic cohesin complex non-SMC subunit Rad21): rad21-K1 (unknown, Not assayed or wild type, microscopy) PMID:11554922
- ase1 (antiparallel microtubule cross-linking factor Ase1): ase1delta (deletion, microscopy) PMID:31615768
- mis4 (adherin Mis4): mis4-242 (amino_acid_mutation, Not assayed or wild type, microscopy) PMID:11554922
- clp1 (Cdc14 family protein phosphatase Clp1): clp1delta (deletion, microscopy) PMID:19523829
